Organism: Homo sapiens
Source: Enrichr library Rummagene transcription factors
Set type: gene sets mined from supplementary tables of open-access papers
Resource: https://rummagene.com/

Genes (1334):
AAAS, AATF, ABCA3, ABCC1, ABCD3, ABHD11, ABHD12, ABHD18, ABHD6, ACBD3, ACBD5, ACIN1, ACOT1, ACOT2, ACOT4, ACSL3, ACSL4, ACTR10, ACVR1B, ADAM10, ADAM15, ADAM17, ADAM9, ADAMTS1, ADCY6,
ADCY9, ADGRL2, ADNP, AGPAT1, AGPAT3, AGPAT5, AHCTF1, AKAP1, ALAS1, ALDH3A2, ALDH4A1, ALG5, ALG9, ALKBH3, ALS2, AMFR, ANGEL1, ANKLE2, ANKRD13C, ANKRD40, ANKRD46, ANO10, ANO6, ANO8, ANTXR1,
AP1S1, APBB1, APBB2, APLP2, APOL1, APOL2, APP, ARCN1, ARF1, ARFGAP1, ARFGAP2, ARFGAP3, ARFIP1, ARFIP2, ARHGAP1, ARHGEF4, ARID3B, ARID4B, ARL3, ARL6IP5, ARL6IP6, ARMC10, ARMCX3, ARNT, ARV1,
ASF1B, ASIC1, ASIC2, ASPH, ASPNAT, ASS1, ATAD3A, ATAD3B, ATAD3C, ATF6, ATF6B, ATL1, ATL2, ATL3, ATP13A1, ATP1A1, ATP1A2, ATP1A3, ATP2A2, ATP2A3, ATP2B1, ATP2B4, ATP2C2, ATP5PD, ATP6AP1,
ATP6AP2, ATP6V0A1, ATP6V0A2, ATP6V1F, AUP1, B3GALT6, BAG2, BAG4, BAG5, BAG6, BAX, BBX, BCAP29, BCAP31, BCAS2, BCL2L13, BCOR, BCORL1, BEND3, BET1, BET1L, BLM, BLTP1, BLZF1, BNIP1,
BNIP3, BOD1L1, BPTF, BRD1, BRD2, BRD4, BRD8, BRIP1, BSDC1, BSG, BUD13, C1QBP, CACHD1, CACUL1, CADM1, CALU, CAMLG, CANT1, CANX, CARMIL3, CARS2, CC2D1B, CCDC174, CCDC47, CCDC51,
CCDC80, CCNA2, CCNB1, CCNB2, CCNT1, CCPG1, CD320, CDC37, CDC42EP1, CDC6, CDC73, CDCA2, CDCA3, CDCA8, CDH2, CDK13, CDK5RAP3, CDKAL1, CDKN2AIP, CDON, CELSR1, CELSR2, CENPH, CENPN, CEPT1,
CERS1, CERS2, CERS6, CETN2, CFDP1, CHAMP1, CHCHD3, CHCHD6, CHM, CHML, CHMP2B, CHMP4B, CHMP4BP1, CHMP7, CHP1, CIAO2B, CISD1, CISD2, CKAP4, CLCC1, CLGN, CLINT1, CLK2, CLMN, CLPTM1,
CLPTM1L, CLSPN, CMTR1, CNNM2, CNNM3, CNNM4, CNST, COA3, COG3, COL2A1, COLEC12, COMTD1, COPB2, COPE, COPZ1, COQ3, COX11, COX4I1, COX5B, COX7A2L, CPD, CPLX1, CPNE7, CPSF4, CREB3L2,
CREBBP, CSNK2B, CSRP2, CSTF2, CSTF2T, CTAGE1, CTAGE15, CTAGE4, CTAGE6, CTAGE8, CTAGE9, CUEDC2, CUX1, CWC27, CWF19L2, CXADR, CYB5A, CYB5B, CYB5R3, CYP51A1, DAG1, DCAF10, DCAF8, DCBLD1, DDRGK1,
DDX42, DDX50, DDX52, DDX54, DENND4B, DEPDC1B, DERL2, DGCR2, DGKE, DHCR7, DHRS1, DHRS13, DHRS7, DHX38, DIDO1, DNAH17, DNAJB12, DNAJB14, DNAJC1, DNAJC12, DNAJC14, DNAJC16, DNAJC18, DNAJC19, DNAJC25,
DNAJC25-GNG10, DNAJC3, DNAJC8, DNAJC9, DNM1L, DNTTIP2, DPP9, DPY19L3, DSC2, DSC3, DYNC1LI2, EBAG9, ECE1, EDF1, EHBP1, EHBP1L1, EHD1, EI24, EIF2AK3, ELOA, ELOVL1, ELOVL5, EMC1, EMC2, EMC3,
EMC4, EMC7, EMC8, EMD, ENDOD1, ENSA, ENTREP3, EPC2, EPHB4, EPHX1, ERGIC1, ERGIC3, ERH, ERLEC1, ERN1, ERO1A, ERP29, ESF1, ESS2, ESYT1, ESYT2, ETFA, ETFB, EXD2, EXO1,
EXOSC10, EXOSC4, EXOSC8, EXT2, FADS1, FADS2, FAF2, FAM114A2, FAM169A, FAM171B, FAM177A1, FAM184A, FAM219A, FAM50A, FAT1, FAT4, FBL, FBXL20, FBXL4, FBXO28, FBXW11, FDFT1, FECH, FER, FHL1,
FKBP7, FKBP8, FLAD1, FLOT1, FLOT2, FLVCR1, FNDC3A, FNDC3B, FPGT-TNNI3K, FRAS1, FUBP1, FUNDC2, FURIN, FZD6, GALNT2, GALNT7, GANAB, GATAD2B, GBE1, GCC1, GGCX, GGT7, GINM1, GJA1, GK5,
GLCE, GLG1, GLO1, GMEB2, GOLGA3, GOLGA4, GOLGA5, GOLGB1, GOLPH3L, GOPC, GORAB, GORASP2, GOSR1, GOSR2, GPAA1, GPAM, GPAT4, GPATCH11, GPATCH4, GPATCH8, GPC6, GPHRA, GPHRB, GPKOW, GPR107,
GPR108, GPR180, GPS2, GRAMD1A, GRAMD1B, GRAMD4, GRK2, GRSF1, GSAP, GTF2A1, GTF2F1, GTF2F2, GTF2I, GTPBP3, GUCY1B1, HACD2, HACD3, HAUS1, HAX1, HCFC1, HCFC2, HDGF, HDGFL2, HEBP1, HELLS,
HERPUD1, HEXIM1, HIGD1A, HK1, HK2, HK3, HLA-DQB1, HLA-DQB2, HM13, HMCES, HMGCR, HMOX1, HMOX2, HNRNPA1, HNRNPA1L2, HNRNPA1L3, HOXB9, HSF2, HSP90B1, HSP90B2P, HSPA13, HSPA2, HSPA5, HSPA9, HSPE1,
HTATSF1, HYOU1, IARS2, ICMT, IFNGR1, IGF1R, IGF2R, IK, IKBIP, IL17RA, IL6ST, ILKAP, IMMT, INCENP, INF2, INTS12, INTS13, INTS2, IP6K1, IRS1, ISCU, ISY1, ISY1-RAB43, ITGA2, ITGA6,
ITGAV, ITGB1, ITGB5, ITM2C, ITPR1, ITPR2, ITPR3, ITPRIP, ITPRIPL1, JAG2, JPH1, JPT1, JUN, KAT7, KCNQ5, KDSR, KGD4, KHSRP, KIAA0319L, KIAA1143, KIF4A, KIF4B, KIFAP3, KNOP1, KTN1,
L3MBTL2, LAMB2, LAMC1, LASP1, LBR, LEMD3, LETM1, LIFR, LIMD2, LIN54, LIN9, LMAN1, LMAN2L, LMNA, LMNB1, LMNB2, LNPEP, LPCAT1, LPCAT2, LPCAT4, LRATD2, LRCH4, LRIG1, LRIG2, LRIG3,
LRP1, LRP2, LRP5, LRP6, LRPAP1, LRRC57, LRRC59, LRRC8A, LRRC8C, LRRC8D, LRRC8E, LRSAM1, LSG1, LSR, LYSMD3, LZIC, LZTS2, MACO1, MAGOHB, MAGT1, MAN1A2, MAPRE1, MARCKS, MARCKSL1, MAVS,
MAX, MAZ, MB21D2, MBD3, MBOAT2, MBOAT7, MBTPS1, MCAM, MCL1, MCM10, MDC1, ME2, MEAK7, MECOM, MED15, MED17, MED28, MESD, METTL2A, METTL2B, METTL9, MFF, MGA, MGME1, MGRN1,
MIA2, MIA3, MICAL2, MICU2, MID1IP1, MIEF1, MIEF2, MIGA1, MIGA2, MIS18A, MKI67, MKLN1, MLEC, MLF1, MLF2, MLX, MMGT1, MNAT1, MND1, MOSPD2, MPP1, MPZL1, MRPL24, MRPL30, MRPL43,
MRPL44, MRPS10, MRPS14, MRPS23, MRPS24, MRPS30, MRPS31, MRPS35, MRPS7, MRPS9, MRS2, MSL3, MSRB2, MTARC1, MTCL3, MTDH, MTFR1, MTFR1L, MTFR2, MTHFD2, MTMR2, MTX1, MTX3, MXRA7, NAA50,
NAB1, NAPG, NBAS, NCK1, NCOR1, NCOR2, NDC1, NDRG3, NDUFA12, NDUFA8, NDUFA9, NDUFAF1, NDUFAF2, NDUFAF4, NDUFAF7, NDUFB10, NDUFB11, NDUFB3, NDUFB8, NDUFB9, NDUFS1, NDUFS8, NDUFV3, NECAP2, NELFA,
NELFE, NENF, NETO2, NFRKB, NFXL1, NGLY1, NME1-NME2, NME2, NME2P1, NOL8, NOMO1, NOMO2, NOMO3, NOP53, NOPCHAP1, NOSIP, NOTCH2, NOTCH3, NPAT, NPLOC4, NPTN, NSD1, NSD3, NSDHL, NSFL1C,
NSMCE2, NSRP1, NTMT1, NUCB2, NUDCD2, NUP107, NUP133, NUP153, NUP155, NUP160, NUP210, NUP35, NUP42, NUP50, NUP98, NUS1, OCIAD1, OCLN, ODR4, OS9, OSBP, OSBPL10, OSBPL11, OSBPL2, OSBPL5,
OSBPL6, OSBPL8, OSBPL9, OXA1L, OXR1, P3H4, PALD1, PANX1, PAPOLG, PARK7, PARP16, PBXIP1, PCDH7, PCDH9, PCF11, PCGF6, PCNP, PCNX3, PCYOX1, PCYT1A, PDCD5, PDCL, PDE3B, PDIA3, PDIA4,
PDIA6, PDLIM3, PDXDC1, PDXDC2P, PDZD8, PEX1, PEX11B, PEX13, PEX19, PEX3, PGP, PGRMC1, PGRMC2, PGS1, PHF10, PHF23, PHF3, PIEZO1, PIGK, PIGN, PIGO, PIGP, PIGS, PIGT, PINX1,
PKD2, PKMYT1, PLD3, PLEKHA3, PLEKHA8, PLEKHA8P1, PLPP6, PLXNA1, PLXNA3, PMF1, PMF1-BGLAP, PNKP, PNPLA6, PNPLA8, PNPT1, PODXL2, POLR2H, POLR3F, POM121, POM121B, POM121C, POMGNT1, POMK, POMP, POMT1,
POP1, POP4, POP5, POR, PPHLN1, PPIB, PPIL1, PPM1G, PPM1L, PPP1R10, PPP1R2, PPP1R2B, PPP1R2P1, PPP4R3A, PPP4R3B, PPT1, PPTC7, PRAF2, PRCC, PRDM16, PRDX4, PREB, PRKCA, PRKCD, PRKCE,
PRKCH, PRKCQ, PRKCSH, PRKD1, PRKD2, PRKD3, PRPF18, PRPF3, PRR11, PRR14, PRRG1, PRXL2A, PSEN2, PSIP1, PSME3, PSME3IP1, PTCD3, PTDSS1, PTDSS2, PTK7, PTPMT1, PTPN1, PTPN2, PTPRU, PTRH2,
QSER1, RAB10, RAB11B, RAB12, RAB14, RAB18, RAB1A, RAB1B, RAB1C, RAB21, RAB22A, RAB23, RAB24, RAB27A, RAB29, RAB2A, RAB33B, RAB34, RAB39A, RAB39B, RAB3B, RAB3C, RAB3D, RAB3GAP1, RAB3GAP2,
RAB4B, RAB6A, RAB6B, RAB6C, RAB6D, RAB7A, RAB8A, RAB8B, RAB9A, RABAC1, RABL3, RAC1, RAD18, RAE1, RAI1, RALB, RANBP6, RAP1B, RAP1BL, RASSF1, RAVER1, RBBP6, RBM10, RBM12, RBM22,
RBM25, RBM41, RBM6, RCN1, RCN2, RDH10, RDH14, REEP1, REEP2, REEP3, REEP4, REEP5, REEP6, RER1, RETREG1, RETREG2, RETREG3, RETSAT, REV3L, RFT1, RHBDD3, RHBDF2, RHEB, RHOG, RHOT2,
RIF1, RING1, RINT1, RMDN3, RNF113A, RNF121, RNF141, RNF157, RNF169, RNF185, RNF2, RNF40, RNF5, RPA3, RPL10A, RPLP1, RPN1, RPP38, RPRD2, RPS5, RRBP1, RRP1B, RSBN1L, RTF1, RTN1,
RTN3, RTN4, RUNDC1, RUSF1, SAFB, SAFB2, SALL1, SAP30BP, SAR1A, SAR1B, SARAF, SART1, SART3, SATB1, SC5D, SCAF11, SCAF8, SCAMP1, SCAMP2, SCAMP3, SCAMP4, SCAP, SCARB1, SCARF2, SCD,
SCFD1, SCNM1, SCO1, SCYL1, SCYL3, SDE2, SDF4, SDHA, SDHB, SEC11A, SEC13, SEC16A, SEC22A, SEC22B, SEC23A, SEC23B, SEC23IP, SEC24A, SEC24B, SEC24C, SEC62, SEC63, SEL1L, SELENOI, SELENOS,
SEMA6A, SENP1, SENP2, SF1, SF3A1, SF3A3, SF3B1, SF3B2, SF3B5, SF3B6, SFT2D3, SGPL1, SGPP1, SGTA, SH3GLB1, SH3GLB2, SHB, SHMT2, SHROOM1, SIKE1, SIL1, SIRT2, SLC12A2, SLC12A4, SLC12A6,
SLC16A1, SLC19A1, SLC1A5, SLC20A1, SLC25A17, SLC25A46, SLC26A2, SLC26A6, SLC27A3, SLC27A4, SLC2A1, SLC30A1, SLC30A5, SLC30A6, SLC30A9, SLC33A1, SLC35B2, SLC35E1, SLC35F5, SLC35F6, SLC39A10, SLC39A11, SLC39A14, SLC39A6, SLC39A7,
SLC3A2, SLC4A1AP, SLC4A2, SLC4A7, SLC6A15, SLC7A1, SLC7A5, SLC9A1, SLITRK5, SLITRK6, SLMAP, SLU7, SMCR8, SMIM19, SMNDC1, SMO, SMOC1, SMPD4, SNAP29, SNAP47, SNCA, SNCB, SNF8, SNRPD2, SNW1,
SNX12, SNX3, SOAT1, SP9, SPAG1, SPAG7, SPART, SPAST, SPCS1, SPCS2, SPCS3, SPDL1, SPECC1, SPG21, SPG7, SPINT2, SPTLC2, SQLE, SQSTM1, SRA1, SRC, SREBF2, SRFBP1, SRP54, SRPRA,
SRPRB, SSR1, SSR3, ST7, STBD1, STEEP1, STIM1, STIM2, STMN1, STMN3, STOM, STRBP, STT3B, STX12, STX16, STX17, STX18, STX4, STX5, STX6, STX7, STX8, STXBP5, SUCO, SUGP1,
SUGP2, SUMF2, SUN1, SUN2, SUPT4H1, SUPT7L, SURF4, SV2A, SYAP1, SYMPK, SYNE1, SYNE2, SYNE3, SYNJ2BP, SYNM, TACC1, TACO1, TAF4, TAF6, TAF9B, TAGLN2, TAOK2, TAOK3, TAP1, TAPT1,
TAX1BP1, TBC1D20, TBC1D22A, TBC1D22B, TBL2, TBX1, TCEA1, TCERG1, TCF12, TCHP, TCOF1, TDRKH, TECR, TET1, TEX2, TEX264, TFAM, TFRC, TGFBR1, THEM6, THRAP3, TIMM17A, TIMM44, TJAP1, TLK2,
TM9SF2, TMC7, TMCC1, TMCO1, TMED8, TMED9, TMEM109, TMEM115, TMEM120A, TMEM120B, TMEM131, TMEM131L, TMEM135, TMEM161A, TMEM201, TMEM209, TMEM214, TMEM237, TMEM245, TMEM38B, TMEM39A, TMEM87A, TMEM9, TMF1, TMPO,
TMPPE, TMSB10, TMTC2, TMTC3, TMX1, TMX2, TMX3, TNFAIP3, TNNI3K, TOMM20, TOMM22, TOMM70, TOR1AIP1, TOR1AIP2, TOX4, TP53I11, TPD52L2, TRABD, TRAK1, TRAM1, TRDMT1, TRIM13, TRIM24, TRIM26, TRIM28,
TRIM32, TRIM33, TRIP11, TRPM4, TRPM7, TRPS1, TSPAN10, TTC13, TTC14, TTC17, TXK, TXN, TXNL1, TYW1, TYW1B, UBAC2, UBE2C, UBE2J1, UBE2J2, UBE2L3, UBE2L5, UBE2M, UBE2V2, UBE4A, UBL4A,
UBR5, UBXN4, UBXN8, UFSP2, UGGT1, UGT8, UIMC1, UNC93B1, UQCRB, USE1, USP1, USP20, USP30, USP32, USP33, USP6, USP7, UTP14A, UTP14C, VAMP7, VANGL1, VANGL2, VAPA, VAPB, VAT1,
VBP1, VCP, VEZT, VGLL4, VIPAS39, VIRMA, VKORC1, VKORC1L1, VMA12, VMA22, VMP1, VPS13A, VPS13D, VPS33B, VRK2, VTI1A, VTI1B, WAPL, WDFY1, WDHD1, WDR20, WDR41, WDR70, WFS1, WIZ,
WLS, WRNIP1, WWOX, YEATS4, YIF1A, YIPF3, YIPF4, YIPF5, YKT6, YLPM1, YME1L1, ZBTB10, ZBTB21, ZBTB33, ZC3H11A, ZC3H11B, ZC3H14, ZC3H3, ZC3H4, ZC3HAV1, ZDBF2, ZDHHC13, ZDHHC18, ZDHHC20, ZDHHC3,
ZDHHC7, ZFAND5, ZFP91, ZFPL1, ZFYVE27, ZKSCAN7, ZMAT2, ZMPSTE24, ZMYM4, ZNF106, ZNF148, ZNF189, ZNF24, ZNF281, ZNF3, ZNF318, ZNF503, ZNF512B, ZNF516, ZNF536, ZNF569, ZNF629, ZNF638, ZNF687, ZNF703,
ZNF768, ZNF8, ZNF830, ZNF852, ZRANB2, ZSCAN2, ZSCAN20, ZW10, ZZZ3

Gene set: PMC6126969-NIHMS979612-supplement-7.xlsx-Tab 4 Overlap Of ERM proteom-Gene Name ETV5
Study: PMC6126969
